Organism: Homo sapiens
Source: Alliance of Genome Resources disease annotations
Evidence codes: IAGP association of genotype and phenotype

Associated genes (1):
- PURA (purine rich element binding protein A): implicated, IAGP

Disease: autosomal dominant intellectual developmental disorder 31
An autosomal dominant intellectual developmental disorder that has material basis in an autosomal dominant mutation of the PURA gene on chromosome 5q31.3.
Identifier: DOID:0070061
Synonyms: autosomal dominant mental retardation 31; autosomal dominant non-syndromic intellectual disability 31; GLOBAL DEVELOPMENTAL DELAY-VISUAL ANOMALIES-PROGRESSIVE CEREBELLAR ATROPHY-TRUNCAL HYPOTONIA SYNDROME; MRD31; NEDRIHF; neurodevelopmental disorder with neonatal respiratory insufficiency, hypotonia, and feeding difficulties
Parent terms: is a autosomal dominant intellectual developmental disorder
